Organism: Homo sapiens
Source: Probes & Drugs

Targets (8):
- DNAB: biochemical pActivity 5.5
- KMT2A (lysine methyltransferase 2A): biochemical pActivity 4.8
- L3MBTL1 (L3MBTL histone methyl-lysine binding protein 1): biochemical pActivity 4.45
- MEN1 (menin 1): biochemical pActivity 4.8
- PTPN11 (protein tyrosine phosphatase non-receptor type 11): biochemical pActivity 4.95
- RAD51 (RAD51 recombinase): biochemical pActivity 5.87
- RORC (RAR related orphan receptor C): biochemical pActivity 4.75
- TGR: biochemical pActivity 4.75

Compound: GI-508223
